mannosyltransferase activity
Candida albicans SC5314, Gene Ontology annotations

Catalysis of the transfer of a mannosyl group to an acceptor molecule, typically another carbohydrate or a lipid.

Identifier: GO:0000030
Parent terms: is a hexosyltransferase activity
Child terms with annotated genes: alpha-1,6-mannosyltransferase activity (9); alpha-1,2-mannosyltransferase activity (15); alpha-1,3-mannosyltransferase activity (8); dolichyl-phosphate-mannose-protein mannosyltransferase activity (8); GPI mannosyltransferase activity (2); dolichyl-phosphate beta-D-mannosyltransferase activity (3); alpha-1,4-mannosyltransferase activity (1); GlcNAc(2)-PP-Dol mannosyltransferase activity (2)
Aspect: molecular function
Evidence codes: IBA biological aspect of ancestor; IDA direct assay; IEA electronic annotation; IGI genetic interaction; IMP mutant phenotype; ISS sequence or structural similarity; NAS non-traceable author statement

Genes annotated directly (12):
- ALG1 (chitobiosyldiphosphodolichol beta-1,4 mannosyltransferase): enables, IEA; IBA
- ALG9 (dolichyl-P-Man:Man(6)GlcNAc(2)-PP-dolichol alpha-1,2-mannosyltransferase): enables, NAS PMID:10923027
- BMT1 (Bmt1p): enables, IDA PMID:26525402; IDA PMID:24138199; IEA
- BMT3 (Bmt3p): enables, IDA PMID:26525402; IEA
- CAALFM_C104280CA (GPI-anchor transamidase): enables, IBA
- GPI14: enables, IBA
- MIT1 (mannosylinositol phosphorylceramide synthase catalytic subunit): enables, IMP PMID:15347680; IBA
- MNN45: enables, NAS PMID:14555484
- MNN9 (mannosyltransferase complex subunit): enables, IMP PMID:10601199; IEA; ISS PMID:10601199
- PMT1 (dolichyl-phosphate-mannose-protein mannosyltransferase): enables, IGI with SGD:S000002253 PMID:9694829; IMP PMID:9694829; IMP PMID:15470244
- PMT4 (dolichyl-phosphate-mannose-protein mannosyltransferase): enables, IMP PMID:15470244
- PMT6 (dolichyl-phosphate-mannose-protein mannosyltransferase): enables, ISS PMID:10809683

Genes annotated directly: enables, IEA (10):
BMT8, ANP1, MNT3, BMT6, BMT5, BMT7, OCH1, BMT9, CAALFM_C604340WA, RHD1

Further genes annotated to more specific terms (31):
- ALG11 (alpha-1,2-mannosyltransferase)
- ALG2 (GDP-Man:Man(1)GlcNAc(2)-PP-dolichol alpha-1,3-mannosyltransferase)
- CAALFM_C505040WA (putative glycosylphosphatidylinositol-alpha 1,2 mannosyltransferase)
- CAALFM_C602940CA (uncharacterized protein)
- DPM1 (dolichyl-phosphate beta-D-mannosyltransferase)
- DPM2 (Dpm2p)
- DPM3 (Dpm3p)
- ECM39 (dolichyl-P-Man:Man(7)GlcNAc(2)-PP-dolichol alpha-1,6-mannosyltransferase)
- HOC1 (alpha-1,6-mannosyltransferase)
- KTR2 (mannosyltransferase)
- KTR4 (putative mannosyltransferase)
- MNN1 (Mnn1p)
- MNN10 (alpha-1,6-mannosyltransferase)
- MNN11 (alpha-1,6-mannosyltransferase)
- MNN12 (alpha-1,3-mannosyltransferase)
- MNN13 (Mnn13p)
- MNN14 (Mnn14p)
- MNN15 (putative alpha-1,3-mannosyltransferase)
- MNN2 (Mnn2p)
- MNN21 (alpha-1,2-mannosyltransferase MNN2)
- MNN22 (Mnn22p)
- MNN23 (Mnn23p)
- MNN24 (Mnn24p)
- MNN26 (Mnn26p)
- MNT1 (alpha-1,2-mannosyltransferase KTR1)
- MNT2 (alpha-1,2-mannosyltransferase KRE2)
- MNT4 (Mnt4p)
- PMT2 (dolichyl-phosphate-mannose-protein mannosyltransferase)
- PMT5 (putative dolichyl-phosphate-mannose--protein mannosyltransferase)
- SMP3 (glycosylphosphatidylinositol-alpha 1,2 mannosyltransferase)
- VAN1 (Van1p)
